S-adenosyl-L-methionine transport
Rattus norvegicus, Gene Ontology annotations

The directed movement of S-adenosylmethionine, S-(5'-adenosyl)-L-methionine, an important intermediate in one-carbon metabolism, into, out of or within a cell, or between cells, by means of some agent such as a transporter or pore.

Identifier: GO:0015805
Synonyms: S-adenosyl methionine transport; S-adenosylmethionine transport; SAM transport
Parent terms: is a sulfur compound transport
Child terms with annotated genes: S-adenosyl-L-methionine transmembrane transport (1)
Aspect: biological process
Evidence codes: IEA electronic annotation; ISO sequence orthology

Genes annotated directly (1):
- Slc25a26 (solute carrier family 25 member 26): involved in, IEA; ISO
